Organism: Homo sapiens
Source: Comparative Toxicogenomics Database

Marker or mechanism genes (4):
- CLCN5 (Cl-/H+ antiporter 5): PMID 16306076
- SLC26A4 (solute carrier family 26 member 4): PMID 15279074, 16053392, 17322586
- TG (thyroglobulin): PMID 24582622, 8094490
- TPO (thyroid peroxidase): PMID 12564727, 14751036, 17547680

Disease: Goiter
Identifier: MESH:D006042
